melanotic mass
Drosophila melanogaster, FlyBase phenotype annotations (phenotypic class, or the anatomical structure affected)

Dark melanin-containing mass that is formed at a wound site in response to injury (Markus et al., 2005; Tang, 2009; Evans et al., 2022). Its formation is mainly mediated by hemocytes (Tang, 2009).

Identifier: FBbt:00005064
Parent terms: is a multicellular structure; part of circulatory system

Genes whose perturbation gives this phenotype (89):
- Adgf-A (Adenosine deaminase-related growth factor A): Adgf-A<AGFP> PMID:21412432
- amanda (amanda): amanda<19> PMID:9283598
- Antp (Antennapedia): Antp<Aus> PMID:9283598; Antp<Aus>
- Bin1 (Bicoid interacting protein 1): Bin1<R7-18>
- blp (black pearl): blp<01618> PMID:11179663
- cact (cactus): cact<1> PMID:16816412; cact<4> PMID:16816412; cact<7> PMID:16816412; 1 more
- Catsup (Catecholamines up): Catsup<13> PMID:10471719; Catsup<11> PMID:8683095; Catsup<6> PMID:10471719; 8 more
- Clbn (Caliban): Clbn<1Q> (third instar larval stage, conditional) PMID:22964637
- corto (corto): corto<420> PMID:9463384
- CSN5 (COP9 signalosome subunit 5): CSN5<null> PMID:12223399
- CSN8 (COP9 signalosome subunit 8): CSN8<50-2> (third instar larval stage) PMID:18298797
- cub (currant bun): cub<2> (larval stage) PMID:8683095; cub<1> (P-stage) PMID:8683095
- Dark (Death-associated APAF1-related killer): Dark<CD8> PMID:10559939; Dark<CD4> PMID:10559939; Dark<k11502> PMID:16816412
- DCTN6-p27 (Dynactin 6, p27 subunit): DCTN6-p27<1> (pharate adult stage) PMID:8683095
- Debcl (Death executioner Bcl-2): Debcl<KO-unspecified> PMID:19088092
- dra: dra<47> PMID:9283598
- E(bx) (Enhancer of bithorax): E(bx)<Nurf301-2> PMID:12502740
- efe (efendi): efe<89>; efe<89> PMID:9283598; efe<79> PMID:9283598; 2 more
- Elp6 (Elongator complex protein 6): Elp6<1>; Elp6<05137> (third instar larval stage) PMID:22645656
- Gdi (GDP dissociation inhibitor): Gdi<L319> PMID:11668674
- ge (genitalless): ge<1>
- heix (heixuedian): heix<unspecified> PMID:10471707
- hexe (hexe): hexe<77>; hexe<77> PMID:9283598
- hop (hopscotch): hop<Tum> PMID:20168330; hop<Tum> PMID:12502740; hop<Tum> PMID:16094372; 8 more
- Hsc70-4 (Heat shock protein 70 cognate 4): Hsc70-4<03550> PMID:9335599
- InR (Insulin-like receptor): InR<05545> PMID:22645656
- ird27 (immune response deficient 27): ird27<1> PMID:11560896
- ird6: ird6<1> PMID:11560896
- ird8: ird8<unspecified> PMID:11560896
- ird9: ird9<1> PMID:11560896
- krz (kurtz): krz<c01503> (third instar larval stage) PMID:24077307; krz<S047819> (ectopic) PMID:10880488; krz<S095214> (ectopic) PMID:10880488; 1 more
- l(1)7Fh: l(1)7Fh<PG112> PMID:11744370; l(1)7Fh<PG112>
- l(1)air1 (lethal aberrant immune response 1): l(1)air1<1> PMID:1907895
- l(1)air10 (lethal aberrant immune response 10): l(1)air10<1> PMID:1907895
- l(1)air11 (lethal aberrant immune response 11): l(1)air11<1> PMID:1907895
- l(1)air12 (lethal aberrant immune response 12): l(1)air12<1> PMID:1907895
- l(1)air13 (lethal aberrant immune response 13): l(1)air13<1> PMID:1907895
- l(1)air14 (lethal aberrant immune response 14): l(1)air14<1> PMID:1907895
- l(1)air15 (lethal aberrant immune response 15): l(1)air15<1> PMID:1907895
- l(1)air16 (lethal aberrant immune response 16): l(1)air16<b> PMID:1907895; l(1)air16<c> PMID:1907895
- l(1)air2 (lethal aberrant immune response 2): l(1)air2<1> PMID:1907895
- l(1)air3 (lethal aberrant immune response 3): l(1)air3<1> PMID:1907895
- l(1)air4 (lethal aberrant immune response 4): l(1)air4<1> PMID:1907895
- l(1)air5 (lethal aberrant immune response 5): l(1)air5<1> PMID:1907895
- l(1)air6 (lethal aberrant immune response 6): l(1)air6<1> PMID:1907895
- l(1)air9 (lethal aberrant immune response 9): l(1)air9<1> PMID:1907895
- l(1)G0041: l(1)G0041<G0041>
- l(1)G0209: l(1)G0209<G0209>
- l(1)G0419: l(1)G0419<G0419>
- l(2)hemo (lethal (2) hemo): l(2)hemo<unspecified> PMID:11642105
- l(3)mbn (lethal (3) malignant blood neoplasm): l(3)mbn<E1> PMID:16816412
- LamC (Lamin C): LamC<hs.PS> (heat sensitive) PMID:10222127
- Lim3 (Lim3): Lim3<7> (pharate adult stage) PMID:8683095; Lim3<4> (pharate adult stage) PMID:8683095
- lwr (lesswright): lwr<4-3> (larval stage) PMID:15882582; lwr<5> (larval stage) PMID:15882582
- mali (mali): mali<27>; mali<MN> PMID:9283598
- mer-on-3 (merlin on 3): mer-on-3<14> PMID:9283598; mer-on-3<14>; mer-on-3<pi9>
- mib2 (mind bomb 2): mib2<3> (pharate adult stage) PMID:8683095
- morgue (modifier of rpr and grim, ubiquitously expressed): morgue<EP1184> PMID:12021768
- mrn (marionette): mrn<1> (larval stage) PMID:17339330
- mxc (multi sex combs): mxc<22a-6> PMID:16816412; mxc<22a-6> PMID:9691040; mxc<SO> PMID:9691040; 4 more
- Phb1 (Prohibitin 1): Phb1<23> PMID:8683095
- pic (piccolo): pic<EY01408> PMID:15514059
- pita (pita): pita<02132> PMID:16816412; pita<k05606> PMID:16816412
- Polr1D (RNA polymerase I and III subunit D): Polr1D<2> (larval stage) PMID:8683095
- POSH (Plenty of SH3s): POSH<74> PMID:16179944
- PPO1 (Prophenoloxidase 1): PPO1<Bc> PMID:28304971
- psidin (phagocyte signaling impaired): psidin<1> PMID:11560896
- rnh1 (ribonuclease H1): rnh1<1> PMID:11523794
- senju (senju): senju<1> PMID:25901322
- Set8 (SET domain containing 8): Set8<20> PMID:16816412
- SkpA (SKP1-related A): SkpA<G0389> PMID:16816412; SkpA<G0037>; SkpA<G0037> PMID:16816412
- spag (spaghetti): spag<k12101> PMID:16816412; spag<k12101> PMID:9372188
- Spase12 (Spase 12-subunit): Spase12<EY10774> (somatic clone) PMID:23573290; Spase12<C24> (somatic clone) PMID:23573290
- Spn27A (Serpin 27A): Spn27A<1> (adult stage) PMID:16861233
- Spn28Dc (Serpin 28Dc): Spn28Dc<Δ1> PMID:18801354
- srn (stern): srn<88>; srn<88> PMID:9283598
- stu (small tumoroid): stu<1>
- tefu (telomere fusion): tefu<stg> (third instar larval stage) PMID:22964637
- teu (teufel): teu<98> PMID:9283598
- Tl (Toll): Tl<3> PMID:16816412; Tl<10b> PMID:16816412; Tl<10b> PMID:9826701
- Top1 (Topoisomerase 1): Top1<G0201>; Top1<G0134>
- Top3alpha (Topoisomerase 3alpha): Top3α<191> (third instar larval stage) PMID:15537633; Top3α<191> (P-stage) PMID:15537633
- Tsc1 (Tsc1): Tsc1<Q600X> (somatic clone) PMID:11348592
- tu(2)49k (tu(2)49k): tu(2)49k<1>
- tu(2)91k (tu(2)91k): tu(2)91k<C-104> (female) PMID:9107138
- Vps15 (Vacuolar protein sorting 15): Vps15<unspecified> PMID:11560896
- Vps35 (Vacuolar protein sorting 35): Vps35<EY14200> (larval stage) PMID:18057029; Vps35<MH20> (larval stage) PMID:18193037
- vsg (visgun): vsg<BG00708> PMID:16924678
- Zfrp8 (Zinc finger protein RP-8): Zfrp8<M-1-1> PMID:17522156; Zfrp8<M-1-1> PMID:16816412
